Organism: Mus musculus
Source: Gene Ontology annotations
Aspect: biological process
Evidence codes: IBA biological aspect of ancestor; ISO sequence orthology

Genes annotated directly (1):
- Cd177 (CD177 antigen): involved in, IBA; ISO

Genes annotated directly: involved in, ISO (6):
- Itgam (integrin alpha M)
- Itgb2 (integrin beta 2)
- Itgb2l (integrin beta 2-like)
- Lypd10 (Ly6/PLAUR domain containing 10)
- Lypd11 (Ly6/PLAUR domain containing 11)
- Ptafr (platelet-activating factor receptor)

GO term: positive regulation of neutrophil degranulation
Any process that activates or increases the frequency, rate or extent of neutrophil degranulation.
Identifier: GO:0043315
Synonyms: positive regulation of neutrophil granule exocytosis; up regulation of neutrophil degranulation; up-regulation of neutrophil degranulation; upregulation of neutrophil degranulation
Parent terms: is a positive regulation of myeloid leukocyte mediated immunity; is a positive regulation of leukocyte degranulation; is a regulation of neutrophil degranulation; is a positive regulation of immune response
Regulates: positively regulates neutrophil degranulation
